# V6L.a nucleus

Organism: Caenorhabditis elegans
Source: Alliance of Genome Resources curated wild-type expression

nucleus of pedigree V6L.a

Genes expressed here (1):
- pop-1 (Protein pop-1): (Nematoda Life Stage, immunohistochemistry) PMID:11171341

Identifier: WBbt:0003115
Parent terms: is a continuant; is a nucleus; is a Nucleus; part of V6L.a; part of hyp7 syncytium male; part of hyp7 syncytium hermaphrodite
